prostaglandin F synthase activity
Macaca mulatta, Gene Ontology annotations

Catalysis of the reaction: NADP+ + prostaglandin F2alpha = H+ + NADPH + prostaglandin D2.

Identifier: GO:0047017
Parent terms: is a oxidoreductase activity, acting on the CH-OH group of donors, NAD or NADP as acceptor
Aspect: molecular function
Evidence codes: IBA biological aspect of ancestor; IEA electronic annotation; ISS sequence or structural similarity

Genes annotated directly (1):
- PRXL2B (peroxiredoxin like 2B): enables, IBA; IEA; ISS PMID:18006499
